Organism: Rattus norvegicus
Source: miEAA, miRWalk Diseases mature

microRNAs (3):
- rno-miR-499-5p
- rno-miR-1-3p
- rno-miR-21-5p

microRNA set: Infarction
